# RAM/MOR signaling

Organism: Nakaseomyces glabratus CBS 138
Source: Gene Ontology annotations
Aspect: biological process
Evidence codes: IEA electronic annotation

An intracellular signaling cascade that starts with the activation of S. cerevisiae Kic1p, which activate Mob2p and Cbk1p. Cbk1p phosphorylates Ace2p, which results in its nuclear translocation, where it regulates transcription of genes involved in polarity and morphogenesis.

Genes annotated directly (3):
- CAGL0G08822g: acts upstream of or within, IEA
- CAGL0K12606g: acts upstream of or within, IEA
- CBK1 (serine/threonine protein kinase CBK1): acts upstream of or within, IEA

Identifier: GO:0062200
Synonyms: morphogenesis Orb6 network; RAM/MOR signaling pathway
Parent terms: is a intracellular signal transduction
